Organism: Homo sapiens
Source: Gene Ontology annotations
Aspect: molecular function
Evidence codes: IBA biological aspect of ancestor; IDA direct assay; IEA electronic annotation; IMP mutant phenotype; IPI physical interaction; NAS non-traceable author statement; TAS traceable author statement

Genes annotated directly (15):
- CALD1 (caldesmon 1): enables, TAS PMID:1555769
- LMOD1 (leiomodin 1): enables, IEA; IBA
- LMOD2 (leiomodin 2): enables, IMP PMID:25250574; IEA; IBA
- LMOD3 (leiomodin 3): enables, IMP PMID:25250574; IEA; IBA
- NEBL (nebulette): enables, IPI with TPM1 PMID:17987659
- PYCARD (PYD and CARD domain containing): enables, IPI with TPM4 PMID:24407287
- S100A6 (S100 calcium binding protein A6): enables, IDA PMID:19724273
- SMTNL1 (smoothelin like 1): enables, IEA
- TMOD1 (tropomodulin 1): enables, IEA; IBA
- TMOD2 (tropomodulin 2): enables, TAS PMID:10662549; IEA; IBA
- TMOD3 (tropomodulin 3): enables, TAS PMID:10662549; IEA; IBA
- TMOD4 (tropomodulin 4): enables, TAS PMID:10662549; IEA; IBA
- TNNT1 (troponin T1, slow skeletal type): enables, IMP PMID:15665378; IPI with TPM3 PMID:35510366; IBA
- TNNT2 (troponin T2, cardiac type): enables, IDA PMID:10850966; IBA; IEA
- TNNT3 (troponin T3, fast skeletal type): contributes to, IDA PMID:9724539 | enables, IMP PMID:8987992; IBA; IEA

Complexes and other annotated entities (1):
- Cardiac Troponin complex: enables, NAS PMID:12840750

GO term: tropomyosin binding
Binding to tropomyosin, a protein associated with actin filaments both in cytoplasm and, in association with troponin, in the thin filament of striated muscle.
Identifier: GO:0005523
Parent terms: is a cytoskeletal protein binding
